# Zfp235 (zinc finger protein 235)

Organism: Mus musculus
Source: DoRothEA, low-confidence levels D and E
Confidence scale: A (highest, curated) to E (lowest, predicted from motifs or co-expression)

Confidence E, positive mode of regulation (24):
- Acad10 (acyl-Coenzyme A dehydrogenase family, member 10)
- Acad12 (acyl-Coenzyme A dehydrogenase family, member 12)
- Akap3 (A kinase anchor protein 3)
- Amt (aminomethyltransferase)
- Cep162 (centrosomal protein 162)
- Ero1b (endoplasmic reticulum oxidoreductase 1 beta)
- Fam227b (family with sequence similarity 227, member B)
- Hmgn3 (high mobility group nucleosomal binding domain 3)
- Kcnn2 (potassium intermediate/small conductance calcium-activated channel, subfamily N, member 2)
- Lias (lipoic acid synthetase)
- Ndrg3 (N-myc downstream regulated gene 3)
- Nek10 (NIMA (never in mitosis gene a)- related kinase 10)
- Pierce2 (piercer of microtubule wall 2)
- Ptgr3 (prostaglandin reductase 3)
- Pxmp4 (peroxisomal membrane protein 4)
- Rnf43 (ring finger protein 43)
- Spag8 (sperm associated antigen 8)
- Srgap3 (SLIT-ROBO Rho GTPase activating protein 3)
- Trim45 (tripartite motif-containing 45)
- Zfp11 (zinc finger protein 11)
- Zfp382 (zinc finger protein 382)
- Zfp78 (zinc finger protein 78)
- Zkscan6 (zinc finger with KRAB and SCAN domains 6)
- Zmynd12 (zinc finger, MYND domain containing 12)
